Acanthamoeba castellanii: curated Gene Ontology annotations
Source: UniProt-GOA
Evidence codes: IDA direct assay; IMP mutant phenotype; ISS sequence or structural similarity

actin cytoskeleton (cellular component, GO:0015629)
- P68696 (Profilin-1A): located in, IDA PMID:2569469

lysosome (cellular component, GO:0005764)
- Cyt (Cystatin domain-containing protein): part of, IDA PMID:23397569

mitochondrial inner membrane (cellular component, GO:0005743)
- MT-CYB (Cytochrome b): located in, ISS
- COX1/2 (Cytochrome c oxidase subunit 1+2): located in, ISS
- COX3 (Cytochrome c oxidase subunit 3): located in, ISS

mitochondrial nucleoid (cellular component, GO:0042645)
- Q1L7I7 (Mitochondrial helicase twinkle): located in, ISS

proteasome core complex, alpha-subunit complex (cellular component, GO:0019773)
- P90513 (Proteasome subunit alpha type-3): part of, ISS

5'-3' DNA helicase activity (molecular function, GO:0043139)
- Q1L7I7: enables, ISS

ATP hydrolysis activity (molecular function, GO:0016887)
- P02578 (Actin-1): enables, ISS

actin monomer binding (molecular function, GO:0003785)
- P18281 (Actobindin): enables, IDA PMID:3417638; enables, IDA PMID:3782158; enables, IDA PMID:7696256
- P68696: enables, IMP PMID:2569469

cytochrome-c oxidase activity (molecular function, GO:0004129)
- COX1/2: enables, ISS
- COX3: enables, ISS

methionine adenosyltransferase activity (molecular function, GO:0004478)
- metK (S-adenosylmethionine synthase): enables, ISS

peptidase inhibitor activity (molecular function, GO:0030414)
- Cyt: enables, IDA PMID:23397569

single-stranded DNA binding (molecular function, GO:0003697)
- Q1L7I7: enables, ISS

actin cytoskeleton organization (biological process, GO:0030036)
- P68696: involved in, IMP PMID:2569469

mitochondrial DNA replication (biological process, GO:0006264)
- Q1L7I7: involved in, ISS
